Organism: Homo sapiens
Source: Harmonizome dataset NURSA Protein Complexes
Set type: protein complex
Association: protein-protein complex associations by identification of protein in complex recovered using IP-MS
Measurement: protein complex by immuno-precipitation followed by mass spectrometry

Genes (102):
DDB1 PCBP1 TUBB2A MKI67 PAFAH1B2 TUBA3E NOLC1 TP53BP1 PTMS DDX39A TPX2 LDB2 ACTG2 ACTG1 BCAS2 YWHAZ ARHGEF2 POLR1G PCBP2 C4B TBL3 TOP2A HSPB1 HSP90AA1 POLR1C
LMNA PRKD3 DSG1 HCFC1 KIF14 U2AF1 TPR MATR3 HLTF SFPQ PCBP3 RBM25 POLDIP3 RIF1 FILIP1 TCOF1 ELOC POLR1B POLR2H COPZ1 HNRNPM TUBB6 NONO DNM2 EIF4A1
HNRNPK POLR1A DDX17 DDIT4 E4F1 DDX5 TUBB HSPA8 DCD TUBB4B PRPF19 POLR1E SF3B1 HSP90AB1 TUBA1C EIF4A3 DDX46 TARDBP PAFAH1B1 FBL RACGAP1 ACAP2 ELOA HNRNPUL2 TOP1
GTF2I HSPA2 HNRNPH1 CDC5L NHP2 KIF23 EEF1A2 NUMA1 HNRNPU DSP NPM1 CPT2 DDX21 HSPA6 RFC1 HNRNPF EEF1A1 HSPA1B RFC4 ACTL6A H2AC7 DDX52 SPTAN1 RUVBL1 HSPA1L
NAT10 HSPA5

Set: CBC562 (BAT3)
